Organism: Homo sapiens
Source: Enrichr library Rummagene transcription factors
Set type: gene sets mined from supplementary tables of open-access papers
Resource: https://rummagene.com/

Genes (54):
- CDC42EP4 (CDC42 effector protein 4)
- NTSR2 (neurotensin receptor 2)
- CDH12 (cadherin 12)
- SNTG2 (syntrophin gamma 2)
- DEPTOR (DEP domain containing MTOR interacting protein)
- NT5E (5'-nucleotidase ecto)
- PKIB (cAMP-dependent protein kinase inhibitor beta)
- DPYD (dihydropyrimidine dehydrogenase)
- LMO7 (LIM domain 7)
- CORO7 (coronin 7)
- PTPRK (protein tyrosine phosphatase receptor type K)
- PTPRD (protein tyrosine phosphatase receptor type D)
- CCDC85C (coiled-coil domain containing 85C)
- RREB1 (ras responsive element binding protein 1)
- DOCK9 (dedicator of cytokinesis 9)
- CRTAC1 (cartilage acidic protein 1)
- SPARCL1 (SPARC like 1)
- SIDT1 (SID1 transmembrane family member 1)
- B3GALT5 (beta-1,3-galactosyltransferase 5)
- SFXN5 (sideroflexin 5)
- LRIG1 (leucine rich repeats and immunoglobulin like domains 1)
- ITPR1 (inositol 1,4,5-trisphosphate receptor type 1)
- PKP2 (plakophilin 2)
- MB21D2 (Mab-21 domain containing 2)
- CD302 (CD302 molecule)
- ALCAM (activated leukocyte cell adhesion molecule)
- KLF3 (KLF transcription factor 3)
- RGS10 (regulator of G protein signaling 10)
- ANO3 (anoctamin 3)
- MTHFD1L (methylenetetrahydrofolate dehydrogenase (NADP+ dependent) 1 like)
- NTNG1 (netrin G1)
- CADPS2 (calcium dependent secretion activator 2)
- CRIM1 (cysteine rich transmembrane BMP regulator 1)
- CLMP (CXADR like cell adhesion molecule)
- RAB26 (RAB26, member RAS oncogene family)
- IL16 (interleukin 16)
- SPATS2L (spermatogenesis associated serine rich 2 like)
- WIPF1 (WAS/WASL interacting protein family member 1)
- NELL1 (neural EGFL like 1)
- PLEKHB1 (pleckstrin homology domain containing B1)
- PLPP3 (phospholipid phosphatase 3)
- LINGO2 (leucine rich repeat and Ig domain containing 2)
- MLIP (muscular LMNA interacting protein)
- MTUS2 (microtubule associated scaffold protein 2)
- MPPED2 (metallophosphoesterase domain containing 2)
- NEGR1 (neuronal growth regulator 1)
- EXPH5 (exophilin 5)
- RAP1GAP2 (RAP1 GTPase activating protein 2)
- DBNDD2 (dysbindin domain containing 2)
- WASF1 (WASP family member 1)
- SLC15A2 (solute carrier family 15 member 2)
- FXYD7 (FXYD domain containing ion transport regulator 7)
- PLCXD2 (phosphatidylinositol specific phospholipase C X domain containing 2)
- SYNPR (synaptoporin)

Gene list: PMC6938365-pone.0226733.s018.txt--ZNF217 ZNF217
Study: PMC6938365
